Bone marrow hypocellularity
Homo sapiens, Enrichr library DisGeNET

Set type: genes associated with a disease
Resource: https://www.disgenet.org

Genes (31):
- RTEL1 (regulator of telomere elongation helicase 1)
- FANCF (FA complementation group F)
- UBE2T (ubiquitin conjugating enzyme E2 T)
- SRP72 (signal recognition particle 72)
- ACD (ACD shelterin complex subunit and telomerase recruitment factor)
- DKC1 (dyskerin pseudouridine synthase 1)
- USB1 (U6 snRNA biogenesis phosphodiesterase 1)
- PARN (poly(A)-specific ribonuclease)
- TERC (telomerase RNA component)
- ERCC4 (ERCC excision repair 4, endonuclease catalytic subunit)
- NBN (nibrin)
- GATA2 (GATA binding protein 2)
- WRAP53 (WD repeat containing antisense to TP53)
- LBR (lamin B receptor)
- PIGA (phosphatidylinositol glycan anchor biosynthesis class A)
- NHP2 (NHP2 ribonucleoprotein)
- ERCC6L2 (ERCC excision repair 6 like 2)
- IVD (isovaleryl-CoA dehydrogenase)
- BRCA2 (BRCA2 DNA repair associated)
- TGFB1 (transforming growth factor beta 1)
- RPL26 (ribosomal protein L26)
- FLI1 (Fli-1 proto-oncogene, ETS transcription factor)
- CTC1 (CST telomere replication complex component 1)
- DNAJC21 (DnaJ heat shock protein family (Hsp40) member C21)
- TBXAS1 (thromboxane A synthase 1)
- MAD2L2 (mitotic arrest deficient 2 like 2)
- NOP10 (NOP10 ribonucleoprotein)
- TINF2 (TERF1 interacting nuclear factor 2)
- TERT (telomerase reverse transcriptase)
- BRIP1 (BRCA1 interacting DNA helicase 1)
- PRF1 (perforin 1)
